Organism: Mus musculus
Source: miEAA, GO Annotations indirect mature

microRNAs (8):
mmu-miR-448-3p, mmu-miR-669k-3p, mmu-miR-669h-3p, mmu-miR-669j, mmu-miR-362-3p, mmu-miR-466i-3p, mmu-miR-669i, mmu-miR-329-3p

microRNA set: cyclin K-CDK12 complex (GO:0002944)
